Organism: Homo sapiens
Source: Harmonizome dataset GAD Gene-Disease Associations
Set type: disease
Association: gene-disease associations curated from genetic association studies
Measurement: genetic association by data aggregation from genome-wide association and other genetic association studies

Genes (16):
- HLA-DQA1 (major histocompatibility complex, class II, DQ alpha 1)
- HLA-DQB1 (major histocompatibility complex, class II, DQ beta 1)
- HLA-DRB1 (major histocompatibility complex, class II, DR beta 1)
- IL10 (interleukin 10)
- IL12B (interleukin 12B)
- IL13 (interleukin 13)
- IL1B (interleukin 1 beta)
- IL1RN (interleukin 1 receptor antagonist)
- IL4 (interleukin 4)
- LTA (lymphotoxin alpha)
- MBL2 (mannose binding lectin 2)
- TLR2 (toll like receptor 2)
- TLR4 (toll like receptor 4)
- TLR9 (toll like receptor 9)
- TNF (tumor necrosis factor)
- TRB (T cell receptor beta locus)

Gene list: malaria, falciparum; parasitemia
disease cluster belonging to disease group infection (Genetic Association Database)
